Organism: Drosophila melanogaster
Source: Gene Ontology annotations
Aspect: molecular function
Evidence codes: IBA biological aspect of ancestor; IEA electronic annotation; IMP mutant phenotype; ISS sequence or structural similarity

Genes annotated directly (2):
- Trm7-34 (tRNA methyltransferase 7-34): enables, IMP PMID:31943105; ISS; IBA; IEA
- Trm7-32 (tRNA methyltransferase 7-32): enables, IBA

GO term: tRNA (guanosine(34)-2'-O-ribose)-methyltransferase activity
Catalysis of the reaction: guanosine(34) in tRNA + S-adenosyl-L-methionine = 2'-O-methylguanosine(34) in tRNA + H+ + S-adenosyl-L-homocysteine.
Identifier: GO:0106340
Synonyms: tRNA (guanosine(34)-2'-O)-methyltransferase activity
Parent terms: is a tRNA (guanine) methyltransferase activity
